GO term: glucocorticoid metabolic process
Species: Gallus gallus
Database: Gene Ontology annotations
Description: The chemical reactions and pathways involving glucocorticoids, hormonal C21 corticosteroids synthesized from cholesterol. Glucocorticoids act primarily on carbohydrate and protein metabolism, and have anti-inflammatory effects.
Identifier: GO:0008211
Synonyms: glucocorticoid metabolism; glucocorticosteroid metabolic process; glucocorticosteroid metabolism
Parent terms: is a steroid metabolic process
Child terms with annotated genes: glucocorticoid biosynthetic process (8); glucocorticoid catabolic process (1); cortisol metabolic process (7)
Aspect: biological process
Evidence codes: IEA electronic annotation

Genes annotated directly (1):
- CBR3 (carbonyl reductase 3): involved in, IEA

Further genes annotated to more specific terms (9):
YWHAH, CYP27C1, CACNA1H, CYP17A1, CYP24A1, CYP21A1, CYP27A1, STAR, CYP11A1
